Organism: Homo sapiens
Source: Harmonizome dataset PhosphoSitePlus Substrates of Kinases
Set type: kinase
Association: substrate-kinase associations from low-throughput or high-throughput phosphoproteomics data
Measurement: association by data aggregation

Genes (6):
- EEF1A1 (eukaryotic translation elongation factor 1 alpha 1)
- ENG (endoglin)
- OTUB1 (OTU deubiquitinase, ubiquitin aldehyde binding 1)
- SMAD2 (SMAD family member 2)
- TGFBR3 (transforming growth factor beta receptor 3)
- TP63 (tumor protein p63)

Gene list: TGFBR1
transforming growth factor, beta receptor 1. The protein encoded by this gene forms a heteromeric complex with type II TGF-beta receptors when bound to TGF-beta, transducing the TGF-beta signal from the cell surface to the cytoplasm. The encoded protein is a serine/threonine protein kinase. Mutations in this gene have been associated with Loeys-Dietz aortic aneurysm syndrome (LDAS). Multiple transcript variants encoding different isoforms have been found for this gene. [provided by RefSeq, Aug 2008] (NCBI Entrez Gene Database, 7046)
Link: http://www.ncbi.nlm.nih.gov/gene/7046
